positive regulation of autophagic cell death
Bos taurus, Gene Ontology annotations

Any process that activates or increases the frequency, rate or extent of autophagic cell death.

Identifier: GO:1904094
Synonyms: positive regulation of programmed cell death by macroautophagy; up regulation of autophagic cell death; up regulation of programmed cell death by macroautophagy; up-regulation of autophagic cell death; up-regulation of programmed cell death by macroautophagy; upregulation of autophagic cell death
Parent terms: is a positive regulation of programmed cell death; is a regulation of autophagic cell death
Regulates: positively regulates autophagic cell death
Aspect: biological process
Evidence codes: IEA electronic annotation

Genes annotated directly (1):
- DAPK1 (death associated protein kinase 1): involved in, IEA
